Organism: Homo sapiens
Source: Gene Ontology annotations
Aspect: biological process
Evidence codes: IBA biological aspect of ancestor; IDA direct assay; IEA electronic annotation; IGI genetic interaction; IMP mutant phenotype; TAS traceable author statement

Genes annotated directly (9):
- SCO1 (synthesis of cytochrome C oxidase 1): involved in, IEA
- MT-CO3 (mitochondrially encoded cytochrome c oxidase III): involved in, IMP PMID:8630495
- SLC25A46 (solute carrier family 25 member 46): acts upstream of or within, IMP PMID:27390132
- COX18 (cytochrome c oxidase assembly factor COX18): involved in, IGI with UniProtKB:P53239 PMID:16911509
- SURF1 (SURF1 cytochrome c oxidase assembly factor): involved in, TAS PMID:9843204
- COX10 (cytochrome c oxidase assembly factor heme A:farnesyltransferase COX10): involved in, IMP PMID:14607829
- COA6 (cytochrome c oxidase assembly factor 6): involved in, IMP PMID:24549041; IDA PMID:25959673; IDA PMID:26160915; IEA; 1 more
- SCO2 (synthesis of cytochrome C oxidase 2): involved in, IEA
- COA7 (cytochrome c oxidase assembly factor 7): involved in, IBA

Further genes annotated to more specific terms (24):
- BCS1L (BCS1 ubiquinol-cytochrome c reductase complex chaperone)
- CEP89 (centrosomal protein 89)
- CMC1 (C-X9-C motif containing 1)
- COA1 (cytochrome c oxidase assembly factor 1)
- COA3 (cytochrome c oxidase assembly factor 3)
- COA4 (cytochrome c oxidase assembly factor 4 homolog)
- COA5 (cytochrome c oxidase assembly factor 5)
- COA8 (cytochrome c oxidase assembly factor 8)
- COX11 (cytochrome c oxidase copper chaperone COX11)
- COX14 (cytochrome c oxidase assembly factor COX14)
- COX16 (cytochrome c oxidase assembly factor COX16)
- COX17 (cytochrome c oxidase copper chaperone COX17)
- COX19 (cytochrome c oxidase assembly factor COX19)
- COX20 (cytochrome c oxidase assembly factor COX20)
- FASTKD3 (FASTK mitochondrial RNA regulator 3)
- PET100 (PET100 cytochrome c oxidase chaperone)
- PET117 (PET117 cytochrome c oxidase chaperone)
- PNKD (PNKD metallo-beta-lactamase domain containing)
- SMIM20 (small integral membrane protein 20)
- STMP1 (short transmembrane mitochondrial protein 1)
- TIMM21 (translocase of inner mitochondrial membrane 21)
- TMEM223 (transmembrane protein 223)
- UQCC5 (ubiquinol-cytochrome c reductase complex assembly factor 5)
- UQCC6 (ubiquinol-cytochrome c reductase complex assembly factor 6)

GO term: respiratory chain complex IV assembly
The aggregation, arrangement and bonding together of a set of components to form respiratory chain complex IV (also known as cytochrome c oxidase), the terminal member of the respiratory chain of the mitochondrion and some aerobic bacteria. Cytochrome c oxidases are multi-subunit enzymes containing from 13 subunits in the mammalian mitochondrial form to 3-4 subunits in the bacterial forms.
Identifier: GO:0008535
Synonyms: cytochrome c oxidase complex assembly
Parent terms: is a cytochrome complex assembly
Child terms with annotated genes: mitochondrial respiratory chain complex IV assembly (30)
